Gene list: Regulation of Pinocytosis (GO:0048548)
Species: Homo sapiens
Database: Enrichr library GO Biological Process 2026
Set type: genes annotated to a Gene Ontology biological process
Resource: http://www.geneontology.org/

Genes (9):
CLN3, PPT1, ANKFY1, NR1H3, PROM2, AXL, CDC42, NR1H2, CAV1
